formation of a compartment boundary
Drosophila melanogaster, Gene Ontology annotations

Formation of a lineage restriction boundary within a developing tissue which does not correspond to some morphological barrier.

Identifier: GO:0060288
Synonyms: compartment boundary formation
Parent terms: is a formation of anatomical boundary; part of compartment pattern specification
Aspect: biological process
Evidence codes: IDA direct assay; IMP mutant phenotype

Genes annotated directly (5):
- sqh (spaghetti squash): involved in, IDA PMID:19966783
- ena (enabled): involved in, IMP PMID:21795284
- mir-ban (bantam): involved in, IMP PMID:21795284
- N (Notch): involved in, IMP PMID:21795284
- ct (cut): involved in, IMP PMID:21795284
